# cerebellar cortex development

Organism: Homo sapiens
Source: Gene Ontology annotations
Aspect: biological process
Evidence codes: IEA electronic annotation; IMP mutant phenotype; ISS sequence or structural similarity

The process whose specific outcome is the progression of the cerebellar cortex over time, from its formation to the mature structure. The cerebellar cortex is a thin mantle of gray matter that covers the surface of each cerebral hemisphere. It has a characteristic morphology with convolutions (gyri) and crevices (sulci) that have specific functions. Six layers of nerve cells and the nerve pathways that connect them comprise the cerebellar cortex. Together, these regions are responsible for the processes of conscious thought, perception, emotion and memory as well as advanced motor function.

Genes annotated directly (5):
- CLP1 (cleavage factor polyribonucleotide kinase subunit 1): involved in, IMP PMID:24766809; IMP PMID:24766810; IEA
- KIF14 (kinesin family member 14): involved in, ISS; IEA
- NAV2 (neuron navigator 2): involved in, IEA
- NEUROD2 (neuronal differentiation 2): involved in, ISS; IEA
- OGDH (oxoglutarate dehydrogenase): involved in, IEA

Further genes annotated to more specific terms (26):
TUBA1A, SEZ6, GRID2, CBLN1, UQCRQ, AGTPBP1, COQ8B, SEZ6L2, SEZ6L, HSPA5, PROX1, ZNF365, TRNP1, MDK, FOXP2, LHX1, NRXN1, CEND1, GLI2, OPHN1, DLL1, WHRN, ATP7A, FAIM2, KNDC1,
TTBK2

Identifier: GO:0021695
Parent terms: is a animal gross anatomical part developmental process; part of cerebellum development
Child terms with annotated genes: cerebellar molecular layer development (2); cerebellar Purkinje cell layer development (15); cerebellar granular layer development (11); cerebellar cortex morphogenesis (20); cerebellar cortex maturation (1)
